# Nanophthalmos 4

Organism: Rattus norvegicus
Source: Rat Genome Database disease ontology annotations
Evidence codes: ISO sequence orthology

Genes annotated directly (2):
- Fus (Fus RNA binding protein): ISO from ClinVar PMID:25741868
- Tmem98 (transmembrane protein 98): ISO from ClinVar; ISO from OMIM

Identifier: DOID:9008422
Synonyms: NANOPHTHALMIA 4; NNO4
Parent terms: is a nanophthalmos; is a hyperopia
